Organism: Rattus norvegicus
Source: Gene Ontology annotations
Aspect: biological process
Evidence codes: IDA direct assay; IEA electronic annotation; IEP expression pattern; ISO sequence orthology

Genes annotated directly (47):
- Ager (advanced glycosylation end product-specific receptor): involved in, IEP PMID:17343756
- Aldh2 (aldehyde dehydrogenase 2 family member): involved in, IEP PMID:16782756
- Alox5 (arachidonate 5-lipoxygenase): involved in, IEP PMID:12490039
- Bdnf (brain-derived neurotrophic factor): involved in, IEP PMID:15821016
- Bnip3 (BCL2 interacting protein 3): involved in, IEP PMID:20157446
- Cat (catalase): involved in, IEP PMID:19895324
- Ccr2 (C-C motif chemokine receptor 2): involved in, IEP PMID:21404274
- Cdk4 (cyclin-dependent kinase 4): involved in, IEP PMID:18082050
- Cdkn1a (cyclin-dependent kinase inhibitor 1A): involved in, IEP PMID:18082050
- Col1a1 (collagen type I alpha 1 chain): involved in, IEP PMID:11918316
- Cyp1a1 (cytochrome P450, family 1, subfamily a, polypeptide 1): involved in, IEP PMID:16497785
- Eln (elastin): involved in, IEP PMID:9609733
- Epo (erythropoietin): involved in, IEP PMID:19768476
- Hdac1 (histone deacetylase 1): involved in, IEP PMID:21905265
- Hdac2 (histone deacetylase 2): involved in, IEP PMID:21905265
- Il18 (interleukin 18): involved in, IEP PMID:19672068
- Kcna5 (potassium voltage-gated channel subfamily A member 5): involved in, IEP PMID:16735674
- Mapt (microtubule-associated protein tau): involved in, IDA PMID:35861520
- Mmp2 (matrix metallopeptidase 2): involved in, IEP PMID:19099751; IEA
- Mmp9 (matrix metallopeptidase 9): involved in, IEP PMID:19099751; IEA
- mt-Atp6 (ATP synthase 6, mitochondrial): involved in, IEP PMID:18481000
- mt-Atp8 (ATP synthase 8, mitochondrial): involved in, IEP PMID:18481000
- mt-Cytb (cytochrome b, mitochondrial): involved in, IEP PMID:18481000
- Napa (NSF attachment protein alpha): involved in, IEP PMID:23995663
- Ncf2 (neutrophil cytosolic factor 2): involved in, IEP PMID:19337906
- Nos3 (nitric oxide synthase 3): involved in, IEP PMID:17937862
- Nsf (N-ethylmaleimide sensitive factor, vesicle fusing ATPase): involved in, IEP PMID:23995663
- Pdgfra (platelet derived growth factor receptor alpha): involved in, IEP PMID:15722379
- Pdgfrb (platelet derived growth factor receptor beta): involved in, IEP PMID:15722379
- Pdia3 (protein disulfide isomerase family A, member 3): involved in, IEP PMID:19411306
- Pdpn (podoplanin): involved in, IEP PMID:12922978
- Plau (plasminogen activator, urokinase): involved in, IEP PMID:19099788
- Plcd1 (phospholipase C, delta 1): involved in, IEP PMID:12850505
- Polb (DNA polymerase beta): involved in, IEP PMID:8786668
- Polg (DNA polymerase gamma, catalytic subunit): involved in, IEP PMID:8786668
- Sell (selectin L): involved in, IEP PMID:12730074
- Serpine1 (serpin family E member 1): involved in, IEP PMID:19099788
- Sftpa1 (surfactant protein A1): involved in, IEP PMID:11472975
- Sftpb (surfactant protein B): involved in, IEP PMID:11472975
- Sftpc (surfactant protein C): involved in, IEP PMID:11472975
- Sftpd (surfactant protein D): involved in, IEP PMID:11472975
- Slc7a5 (solute carrier family 7 member 5): involved in, IEP PMID:25089378
- Sod2 (superoxide dismutase 2): acts upstream of or within, ISO
- Tp53 (tumor protein p53): involved in, IEP PMID:18337831
- Txnrd1 (thioredoxin reductase 1): involved in, IEP PMID:20493230
- Txnrd2 (thioredoxin reductase 2): involved in, IEP PMID:20493230
- Wnt5a (Wnt family member 5A): involved in, IEP PMID:17911382

Further genes annotated to more specific terms (11):
Atg7, Cav1, Dnmt3b, Egr1, Fas, Foxo1, Gad1, Nox1, Pparg, Runx2, Txn1

GO term: response to hyperoxia
Any process that results in a change in state or activity of a cell or an organism (in terms of movement, secretion, enzyme production, gene expression, etc.) as a result of a stimulus indicating increased oxygen tension.
Identifier: GO:0055093
Synonyms: response to hyperoxic stress; response to increased oxygen tension
Parent terms: is a response to stress; is a response to increased oxygen levels
Child terms with annotated genes: cellular response to hyperoxia (12)
